type I interferon receptor activity
Bos taurus, Gene Ontology annotations

Combining with a type I interferon and transmitting the signal from one side of the membrane to the other to initiate a change in cell activity. Type I interferons include the interferon-alpha, beta, delta, epsilon, zeta, kappa, tau, and omega gene families.

Identifier: GO:0004905
Synonyms: type I IFN receptor activity
Parent terms: is a interferon receptor activity
Aspect: molecular function
Evidence codes: IBA biological aspect of ancestor; IEA electronic annotation; ISS sequence or structural similarity

Genes annotated directly (2):
- IFNAR1 (interferon alpha and beta receptor subunit 1): enables, IEA; ISS; IBA
- IFNAR2 (interferon alpha and beta receptor subunit 2): enables, IBA; IEA; ISS
